# parathyroid gland development

Organism: Mus musculus
Source: Gene Ontology annotations
Aspect: biological process
Evidence codes: IGI genetic interaction; IMP mutant phenotype; ISO sequence orthology; ISS sequence or structural similarity

The process whose specific outcome is the progression of the parathyroid gland over time, from its formation to the mature structure. The parathyroid gland is an organ specialised for secretion of parathyroid hormone.

Genes annotated directly (8):
- Foxi3 (forkhead box I3): involved in, IMP PMID:31412026
- Hoxa3 (homeobox A3): acts upstream of or within, IGI with Pax1 (results in development of 3rd branchial pouch) PMID:11476574
- Tgfbr1 (transforming growth factor, beta receptor I): acts upstream of or within, IMP (results in development of thyroid gland) PMID:17078885
- Pax1 (paired box 1): acts upstream of or within, IGI with Hoxa3 (results in development of 3rd branchial pouch) PMID:11476574
- Crkl (Crk like proto-oncogene, adaptor protein): acts upstream of or within, IGI with Tbx1 (results in development of parathyroid gland) PMID:16399080
- Gata3 (GATA binding protein 3): acts upstream of or within, IMP PMID:20484821
- Tbx1 (T-box 1): involved in, IMP PMID:31412026; ISS; ISO; ISS PMID:9268629
- Gcm2 (glial cells missing homolog 2): acts upstream of or within, IMP PMID:19968565 | involved in, ISS; ISO; ISS PMID:9928992

Identifier: GO:0060017
Parent terms: is a gland development; part of endocrine system development
